Gene set: Sindbis virus excised_polyprotein 1..751
Species: Homo sapiens
Database: Enrichr library Virus-Host PPI P-HIPSTer 2020
Set type: human proteins that interact, or are predicted to interact, with a virus or viral protein
Resource: http://phipster.org/

Genes (61):
- LILRB1 (leukocyte immunoglobulin like receptor B1)
- SRC (SRC proto-oncogene, non-receptor tyrosine kinase)
- YWHAQ (tyrosine 3-monooxygenase/tryptophan 5-monooxygenase activation protein theta)
- PKD2L1 (polycystin 2 like 1, transient receptor potential cation channel)
- SMARCA4 (SWI/SNF related BAF chromatin remodeling complex subunit ATPase 4)
- ITGA4 (integrin subunit alpha 4)
- STAT1 (signal transducer and activator of transcription 1)
- YWHAE (tyrosine 3-monooxygenase/tryptophan 5-monooxygenase activation protein epsilon)
- VCP (valosin containing protein)
- HSPA5 (heat shock protein family A (Hsp70) member 5)
- CTNNB1 (catenin beta 1)
- EP300 (EP300 lysine acetyltransferase)
- ATM (ATM serine/threonine kinase)
- STK32A (serine/threonine kinase 32A)
- PPP1R2B (PPP1R2 family member B)
- CUL1 (cullin 1)
- TERF2 (telomeric repeat binding factor 2)
- HSP90AA1 (heat shock protein 90 alpha family class A member 1)
- BAG3 (BAG cochaperone 3)
- HSPA9 (heat shock protein family A (Hsp70) member 9)
- ELAVL1 (ELAV like RNA binding protein 1)
- MCOLN3 (mucolipin TRP cation channel 3)
- ATP1B1 (ATPase Na+/K+ transporting subunit beta 1)
- TRAF2 (TNF receptor associated factor 2)
- FTHL17 (ferritin heavy chain like 17)
- STMN4 (stathmin 4)
- HSPA8 (heat shock protein family A (Hsp70) member 8)
- VHL (von Hippel-Lindau tumor suppressor)
- GRK6 (G protein-coupled receptor kinase 6)
- VCAM1 (vascular cell adhesion molecule 1)
- SFN (stratifin)
- YWHAZ (tyrosine 3-monooxygenase/tryptophan 5-monooxygenase activation protein zeta)
- TERF1 (telomeric repeat binding factor 1)
- PIK3R1 (phosphoinositide-3-kinase regulatory subunit 1)
- SMAD3 (SMAD family member 3)
- PFAS (phosphoribosylformylglycinamidine synthase)
- ILK (integrin linked kinase)
- CATSPER1 (cation channel sperm associated 1)
- STAT3 (signal transducer and activator of transcription 3)
- VARS1 (valyl-tRNA synthetase 1)
- IQCF3 (IQ motif containing F3)
- MSN (moesin)
- GRB2 (growth factor receptor bound protein 2)
- FN1 (fibronectin 1)
- STX1B (syntaxin 1B)
- ESR1 (estrogen receptor 1)
- YWHAG (tyrosine 3-monooxygenase/tryptophan 5-monooxygenase activation protein gamma)
- CD8A (CD8 subunit alpha)
- APP (amyloid beta precursor protein)
- HBQ1 (hemoglobin subunit theta 1)
- CLTC (clathrin heavy chain)
- ARRB2 (arrestin beta 2)
- TAP2 (transporter 2, ATP binding cassette subfamily B member)
- SIRT1 (sirtuin 1)
- NOTCH1 (notch receptor 1)
- ARHGEF4 (Rho guanine nucleotide exchange factor 4)
- KAT2A (lysine acetyltransferase 2A)
- YWHAB (tyrosine 3-monooxygenase/tryptophan 5-monooxygenase activation protein beta)
- YWHAH (tyrosine 3-monooxygenase/tryptophan 5-monooxygenase activation protein eta)
- KMT2B (lysine methyltransferase 2B)
- BRCA1 (BRCA1 DNA repair associated)
